# ZNF383 (zinc finger protein 383)

Organism: Homo sapiens
Source: ChEA3 tissue library, lung
Content: genes co-expressed with the factor in samples of this tissue

Co-expressed genes (300):
ZNF556, CA5A, RPS6KA5, ZNF793, ZNF665, C5AR2, CATSPERG, RP11-307A17.2, RASGRP3, TCF23, CFAP92, SCAND2P, SLC35E3, FAM221A, NANOG, ABRAXAS1, KIF6, TAF8, ZNF506, MGAT4C, SLC27A5, HINFP, MRPS17P1, MCF2L2, ZBTB8B,
PKD1L2, PEX26, C15orf40, RAD51D, ZKSCAN3, A1BG, ZNF844, SLC28A2, EFCAB12, MTO1, ZNF445, AP1M1, CYB5R5, CHST12, CRYBB2P1, ZNF713, ZNF891, KIR3DX1, ZNF382, FRRS1L, NIBAN3, C4orf36, GABPB2, ZNF850, GOLGA8R,
SLC24A4, ZNF674, ZNF519, NPFFR1, XKR4, GPR137C, KCNB1, RP11-308D16.2, ZNF788P, ZNF785, RP5-1000K24.2, RP11-10O17.1, YIPF4, ZNF8, C2orf81, PCDHA4, RP1L1, CCDC122, DDX25, TRIM73, RP11-153M7.3, OR7D2, EYS, MYLK3, ADCY2,
ALG11, DRC8, HELB, TTC7B, RP11-192H23.4, HAMP, GYG2P1, GNRHR2, RGMA, MMS22L, KIAA2012, TSLIG3C, GALR1, NOS1, ACOT11, TPTE2P2, WTIP, ACSM2B, HERC2P8, SFXN2, TBC1D32, ASB3, HERC2P5, METTL21A, RDH16,
PDE6A, GSTO2, C3orf70, RP11-169L17.3, HEMK1, KLHL33, LRRC57, PLEKHD1, RP1-76C18.1, INO80C, CFAP97D1, INPP5B, LYRM7, KIN, LRRTM4, KCNK6, DMAC2L, IGHVII-30-43, ASPA, DPY19L2P2, TCEANC2, TPH2, HTN1, AC008132.13, SERPINA10,
ZNF200, GADL1, CEP43, CCDC30, ZNF225, CTC-281F24.3, ACSM2A, ZNF667, OPRM1, NKAP, CYSLTR1, AL023806.1, FAM153B, RILPL2, ZNF527, HLA-L, DNAL1, OPRD1, ZNF19, ZNF493, SLC22A25, XPNPEP3, CCDC90B, LDHAL6CP, NEGR1,
L2HGDH, MTRFR, CCDC125, RP11-74M13.4, ZNF766, AC008072.1, ZNF670-ZNF695, ACSL6, MED9, ZNF562, HTN3, EFCAB3, FBXO48, TMEM212, XKR9, ACBD7, GSG1, UTS2B, ZC3H11D, FBXO24, RP11-646I6.3, ORAI2, FEM1A, OR4A14P, UNC80,
PGM5P2, MROH7, MYO15A, ABHD12B, RP11-111M22.2, AC008565.1, TMEM182, SLC26A8, SHC4, ATXN3, SLC25A45, ANKRD30B, RILPL1, GABRG3, BBS5, RP11-402K9.1, AGO3, FGF13, GLIPR1L2, CYB561A3, CYB5R4, CFAP69, ADAMTSL3, CYP3A5, C4BPB,
PARP15, EFCAB11, ADH4, SLC1A6, FAM47E, CFAP54, SULT1B1, ZNF568, DACT3, ZNF273, OPHN1, ABCA9, FAM228B, REXO1L1P, HYKK, ZNF471, OR7E94P, KCNMB1, IGFL4, PDE12, POTEC, SHISA9, C12orf60, ZSCAN30, CECR7,
LINC02898, SPP2, CCDC169, NXNL2, ANKLE1, TCAF2, RP11-286N22.8, CATSPER2, KPNA5, ZNF765, ZNF549, ANKRD20A3P, APOL4, C2CD3, RP11-536C10.3, RP11-455G16.1, SKINT1L, ZNF557, RNF115, EPPIN, CES3, TMEM266, ORC4, ERVW-1, GRIN2B,
SLCO1A2, CACNB4, DUX4L26, C2orf92, CLN5, ZNF169, EPB41L4A, SCART1, CDH8, CACNG8, CHRNA7, SLC14A2, GTF2IP13, MAB21L3, TOGARAM2, RASEF, CT476828.20, TSSC2, TEX9, CNKSR3, TYRO3, ATP10B, BLOC1S6, RP5-1063M23.3, SLC38A9,
LCLAT1, RP11-526A4.1, NOX5, SSBP2, MS4A4E, AC156455.2, BTBD19, TMEM45A, GPALPP1, TBC1D8B, KIAA1328, STK33, ANKRD20A8P, DELEC1, FTO, NQO2, MYT1L, CAPS2, RP1-274L7.4, AP002962.1, CTD-2554C21.2, TRPM3, HTRA4, ATP9B, WDPCP
